Npas2 (neuronal PAS domain protein 2)
Mus musculus, RegNetwork

Targets (32):
- Smarcd3 (SWI/SNF related BAF chromatin remodeling complex subunit D3)
- Nr1d1 (nuclear receptor subfamily 1, group D, member 1)
- Csnk1e (casein kinase 1, epsilon)
- Tbl1xr1 (Tbl1x/y related 1)
- Bhlhe41 (basic helix-loop-helix family, member e41)
- Tgs1 (trimethylguanosine synthase 1)
- Ppargc1a (peroxisome proliferative activated receptor, gamma, coactivator 1 alpha)
- Med1 (mediator complex subunit 1)
- Nampt (nicotinamide phosphoribosyltransferase)
- Hdac3 (histone deacetylase 3)
- Dbp (D site albumin promoter binding protein)
- Csnk1d (casein kinase 1, delta)
- Rorc (RAR-related orphan receptor gamma)
- F7 (coagulation factor VII)
- Rora (RAR-related orphan receptor alpha)
- Ncoa6 (nuclear receptor coactivator 6)
- Cry2 (cryptochrome circadian regulator 2)
- Avp (arginine vasopressin)
- Noct (nocturnin)
- Per1 (period circadian clock 1)
- Ep300 (E1A binding protein p300)
- Hif1a (hypoxia inducible factor 1, alpha subunit)
- Rorb (RAR-related orphan receptor beta)
- Cpne7 (copine VII)
- Rbfox1 (RNA binding protein, fox-1 homolog (C. elegans) 1)
- Ncoa3 (nuclear receptor coactivator 3)
- Nr1d2 (nuclear receptor subfamily 1, group D, member 2)
- Rxra (retinoid X receptor alpha)
- Cry1 (cryptochrome circadian regulator 1)
- Per3 (period circadian clock 3)
- Per2 (period circadian clock 2)
- Bhlhe40 (basic helix-loop-helix family, member e40)
